Gene set: KSRP destabilizes mRNA
Species: Homo sapiens
Database: Harmonizome dataset Reactome Pathways 2014
Set type: pathway

Genes (17):
EXOSC2, KHSRP, AKT1, EXOSC6, MAPK11, EXOSC3, EXOSC8, EXOSC1, DCP2, EXOSC4, YWHAZ, MAPK14, DIS3, EXOSC7, PARN, EXOSC5, EXOSC9
